microRNA: hsa-miR-378d
Species: Homo sapiens
Database: DIANA-TarBase v9

Targets supported by HITS-CLIP (1218):
A2M, ABCA1, ABCA2, ABCC4, ABHD12, ABHD2, ABHD4, ABI1, ABI3BP, ABL2, ABLIM1, AC005726.1, ACAT2, ACBD3, ACIN1, ACSL4, ACTN4, ACTR3B, ADA, ADAR, ADCY8, ADD1, ADGRL3, ADGRV1, AFTPH,
AGAP1, AKAP13, AKAP5, AKAP6, AKAP8, AKAP9, ALDH3A2, ALDOA, AMBRA1, AMER2, AMMECR1L, AMOTL2, ANAPC4, ANGEL1, ANKHD1, ANKHD1-EIF4EBP3, ANKRD13C, ANKRD17, ANKRD27, ANKRD40, ANKRD52, ANLN, AOX1, AP1B1, AP2B1,
AP2M1, AP5M1, APBB2, APBB3, APH1A, APMAP, APPBP2, APRT, ARAP2, ARFGEF1, ARFGEF2, ARHGAP18, ARHGAP23, ARHGEF11, ARHGEF3, ARHGEF7, ARID1A, ARL3, ARL6IP1, ARMH1, ARNT2, ARPP19, ARRDC4, ASAP1, ASH1L,
ASPM, ASTN1, ATF1, ATF7IP2, ATG12, ATG13, ATL2, ATN1, ATP11A, ATP2B4, ATP2C1, ATP6V0D2, ATP6V1C1, ATP6V1F, ATP8A1, ATP9A, ATPAF1, ATRAID, ATRNL1, ATXN7, AUP1, B3GNT9, B4GALNT1, B4GALT5, B4GALT6,
BACH2, BAG4, BAIAP2, BAZ1A, BAZ1B, BCAS1, BCL11B, BCL2L2-PABPN1, BCL9, BCR, BDP1, BICRAL, BIRC6, BLTP1, BLTP2, BLVRA, BPTF, BRAF, BRD10, BRD2, BRD3, BRD4, BTBD3, BTF3L4, BTRC,
BUB3, BZW2, C18orf32, C1orf198, C2CD5, CAAP1, CACHD1, CAMK2N1, CAP1, CAPRIN2, CARM1, CASK, CBLL1, CCAR1, CCDC18, CCDC88A, CCND1, CCND2, CCNT2, CD109, CD44, CDAN1, CDC123, CDC25B, CDC42BPA,
CDC42BPB, CDH6, CDK12, CDK13, CDK17, CDK5RAP1, CDKAL1, CDKN2D, CDYL2, CELF5, CELSR2, CELSR3, CENPT, CEP170, CEP295, CEP68, CFAP36, CFL2, CHAF1A, CHD1L, CHD4, CHD5, CHD8, CHEK1, CHGB,
CHM, CHP1, CHSY1, CIAO2A, CIB1, CIITA, CILK1, CKAP5, CLASP2, CLCN3, CLEC16A, CLINT1, CLIP3, CLMP, CLOCK, CLPB, CLPTM1, CLSTN1, CLTC, CMIP, CMSS1, CMTR1, CMTR2, CNOT3, CNOT6,
CNTNAP2, CNTNAP4, COG4, COG7, COL12A1, COL1A2, COL4A5, COPA, COPB2, COPS2, COPS4, COPS8, COX11, CPNE1, CPNE2, CPNE7, CPOX, CPS1, CPSF3, CREB5, CREBBP, CREBL2, CREBRF, CRIM1, CRLS1,
CRTC1, CRTC3, CRYM, CTBP1, CTBP2, CTC1, CTCF, CTDNEP1, CTNNB1, CTNND2, CTSD, CUX1, CYFIP1, CYLD, CYP46A1, CYRIA, DAAM1, DACT1, DAPK1, DBF4, DCAF12, DCAF8, DCBLD2, DCC, DCN,
DCP1A, DCTN4, DCTN5, DCUN1D1, DCUN1D3, DDX17, DDX24, DDX31, DEDD, DENND3, DERL1, DHX30, DHX36, DHX37, DIAPH1, DIMT1, DISP1, DLD, DLG3, DLGAP1, DLGAP4, DLX1, DLX2, DNAH6, DNAH9,
DNAJB1, DNAJB2, DNAJB5, DNAJC25, DNAJC7, DNM2, DOCK11, DOCK7, DORIP1, DPYSL3, DST, DTNB, DUSP11, DUSP4, DUSP8, DVL3, DYNC1H1, DYNC1LI1, DYRK1A, E2F7, ECE2, EEF1A2, EEF1AKMT4-ECE2, EEIG1, EFTUD2,
EIF3J, EIF4G3, ELAVL3, ELK3, ELOA, ELOB, EML4, EMSY, ENC1, ENG, ENOX2, ENSG00000203546, ENSG00000249967, ENSG00000250644, ENSG00000257921, ENSG00000258465, ENSG00000260342, ENSG00000262302, ENSG00000265303, ENSG00000266086, ENSG00000266953, ENSG00000268361, ENSG00000270299, ENSG00000272772, ENSG00000272897,
ENSG00000273398, ENSG00000282988, ENSG00000283782, ENSG00000285238, ENSG00000285635, ENSG00000285708, ENSG00000285837, ENSG00000286235, ENSG00000287694, ENSG00000288591, ENSG00000289517, ENSG00000289690, ENSG00000290230, ENSG00000290315, EOGT, EPB41L3, EPG5, EPHA4, EPRS1, EPS15, ERBB2, ERBB4, ERGIC3, ESRRG, ETS1,
ETS2, ETV3, EVC, EXO1, EXOSC4, EXT1, EXTL3, FADS3, FAF1, FAHD2B, FAM149B1, FAM168A, FAM168B, FAM185A, FAM199X, FAM217B, FANCE, FARSB, FASN, FASTKD5, FAT1, FAT4, FBXL4, FBXO11, FBXO3,
FBXO33, FBXO38, FERMT2, FGD1, FGF2, FGL2, FIG4, FILIP1, FIS1, FKBP4, FLNA, FLNB, FLRT2, FMNL2, FNBP4, FNIP2, FOS, FOXG1, FOXJ3, FOXK2, FOXM1, FOXN3, FOXO1, FRMD4A, FSTL1,
FUBP3, G3BP1, G3BP2, GAB1, GALC, GALNT1, GALNT3, GAN, GAPVD1, GARS1, GATC, GBF1, GCC2, GCN1, GDPD5, GEM, GFM2, GFPT2, GGCX, GJC1, GLS, GLYR1, GMEB2, GMFB, GNA13,
GNL3, GNPTAB, GNS, GOLGA1, GOLGA5, GOLGB1, GOLPH3, GON4L, GPHN, GPRASP2, GPRC5A, GRIA4, GRIK3, GRIN2A, GRM1, GRM3, GSG1L, GSK3B, GTF2B, GTF2I, GTPBP4, GZF1, H1-0, H2BC17, H2BC9,
H3-3B, H3C10, H3C4, H3C8, HAPSTR1, HBP1, HCN1, HDHD5, HDLBP, HEATR5A, HEATR6, HECTD1, HECTD4, HECW2, HELLS, HERC2, HERPUD2, HIPK1, HIPK3, HLTF, HMBOX1, HMGA1, HMGA2, HMGCS1, HMGXB4,
HMOX2, HNRNPA2B1, HNRNPF, HNRNPH2, HNRNPLL, HNRNPUL1, HOMER1, HPCAL4, HSP90AA1, HSPA4, HSPD1, HTR3B, HYOU1, IBTK, IGF1R, IKZF5, IL1RAPL1, IL6ST, INPP4A, INPP5F, INTS2, INVS, IPO5, IPO9, IPPK,
IQGAP1, IQSEC2, IREB2, IRF1, IRF2, IRF2BP2, IRGQ, ITGA6, ITGA7, ITPR2, ITPR3, JADE1, JADE3, JAK1, JKAMP, JPT1, JUN, KALRN, KAT6B, KBTBD8, KCMF1, KCND2, KCNQ5, KCTD2, KDM2B,
KIF1A, KIF1B, KIF21A, KIF23, KIF26B, KIF2A, KIF5A, KIF5C, KIT, KLF9, KLHDC10, KLHL15, KLHL23, KLHL7, KLHL8, KNDC1, KPNA6, KPNB1, KRT18, L1CAM, LAMA2, LAMB2, LAMC1, LAMC3, LANCL2,
LARP1B, LARP4, LIG3, LIN54, LMBR1, LMO3, LMOD2, LOC112694756, LONRF3, LPAR1, LPIN1, LRRC57, LRRC8D, LSG1, LSM14A, LTN1, LUC7L3, LYPLA2, LYSMD3, LYST, MACF1, MACROH2A1, MADD, MAGED1, MAGI2,
MAIP1, MAL, MAP1B, MAP1S, MAP2, MAP2K4, MAP3K9, MAPK1, MAPK6, MAPKAPK2, MAPKBP1, MAPT, MARS1, MATCAP1, MATR3, MBD5, MBIP, MBNL2, MCM3, MCM3AP, MCM4, MCM6, MDFIC, MDN1, MED13,
MED14, MED23, MED7, MEF2D, MEFV, MEPCE, MEST, METTL3, MEX3A, MFN2, MGA, MICAL2, MICAL3, MICOS10-NBL1, MID1IP1, MINDY3, MINK1, MIX23, MLPH, MME, MNT, MOGS, MON2, MOSPD2, MRM3,
MRPL1, MRPS18B, MRTFB, MSL2, MTA2, MTCH1, MTF2, MTIF3, MTMR1, MTMR7, MTSS1, MTX2, MYH10, MYH9, MYO10, MYO18A, MYO5C, MYO6, MYO9A, NAGA, NALF1, NAP1L4, NAV1, NAV2, NAXD,
NBEA, NBL1, NCAM1, NCAPD2, NCAPD3, NCBP3, NCDN, NCKIPSD, NCOA2, NCOA7, NCOR1, NDRG3, NDUFB6, NDUFS1, NDUFS6, NECAP1, NECAP2, NECTIN1, NEDD1, NEDD4, NEUROD6, NFASC, NFAT5, NFE2L2, NFIL3,
NFIX, NFKBIL1, NFKBIZ, NFYC, NGLY1, NIPBL, NISCH, NKTR, NLE1, NOLC1, NOMO1, NOMO3, NOP56, NOTCH2, NOTCH3, NOVA1, NPAT, NPTX2, NR3C2, NRAP, NRIP1, NSD3, NTM, NUCKS1, NUDT3,
NUFIP1, NUFIP2, NUMA1, NUP153, NUP160, NUP188, NUP85, NYAP2, ODF2, ODR4, OGDHL, OLFM1, OSBP, OSBPL8, OSGEP, OSTM1, OTX1, OXCT1, PABPC5, PABPN1, PACSIN2, PAFAH1B1, PAK2, PALM2AKAP2, PALS2,
PAPOLA, PCDHA1, PCDHA10, PCDHA11, PCDHA12, PCDHA13, PCDHA2, PCDHA3, PCDHA4, PCDHA5, PCDHA6, PCDHA7, PCDHA8, PCDHA9, PCDHAC1, PCDHAC2, PCNA, PCYT1A, PDE7A, PDIA4, PDIK1L, PDK2, PDLIM1, PDS5A, PEBP1,
PEF1, PELI1, PEX3, PEX5L, PFDN4, PFDN6, PHACTR4, PHC3, PHF13, PHF14, PHF20, PHF20L1, PHF21A, PHF3, PHIP, PHKA1, PHKA2, PHPT1, PI4K2A, PI4K2B, PI4KA, PIEZO1, PIK3C2B, PIK3CA, PIKFYVE,
PIP4P1, PITPNM2, PITX1, PKD1, PKN2, PLAA, PLAGL2, PLCL1, PLCXD3, PLEC, PLEKHA1, PLOD3, PLPP2, PLXNA2, PLXNA4, PML, PNISR, PNLIP, PNN, PNPLA6, POGLUT2, POLR1B, POLR3A, POU2F1, PPDPF,
PPIG, PPIP5K2, PPM1A, PPME1, PPP2R1B, PPP2R2B, PPP2R2D, PPP3R1, PPP4R3A, PPP4R4, PPT2, PPT2-EGFL8, PRDM2, PRICKLE1, PRKAR2A, PRKCE, PRKCSH, PRKDC, PRLR, PRPF38A, PRPF8, PRPSAP2, PRR12, PRR14L, PRR5L,
PRRC2A, PRRC2B, PRUNE2, PSD2, PSMA3, PSMD1, PSMD14, PSMD2, PSMD8, PSPC1, PTAR1, PTBP3, PTDSS1, PTK2, PTPN11, PTPN14, PTPRD, PTPRG, PTPRK, PTPRM, PTPRN, PTPRO, PTPRT, PUM2, PWWP2A,
QRICH1, QSER1, R3HDM2, RAB10, RAB12, RAB3GAP1, RAB5B, RABEP1, RABGAP1, RAD50, RALA, RALB, RALGAPA2, RALGAPB, RALY, RANBP1, RANBP17, RANBP2, RANBP9, RAPGEF5, RARA, RASA2, RASGRP1, RAVER2, RBBP9,
RBFOX2, RBM14, RBM14-RBM4, RBM15, RBM23, RBM3, RBM4B, RBM5, RBM6, RBMS1, RBMX2, RBX1, RESF1, REV1, REV3L, REXO5, RFC2, RFX1, RFXAP, RGS16, RGS4, RHEB, RIC1, RICTOR, RIF1,
RIMS1, RIMS4, RIN2, RIOK1, RIT1, RLF, RLIG1, RMND5A, RNF10, RNF103, RNF115, RNF145, RNF166, ROBO1, ROBO2, RORB, RP2, RPL10A, RPP25L, RPRD2, RPS10-NUDT3, RPS16, RPS5, RPS6KA1, RPS6KC1,
RPTOR, RSBN1L, RSKR, RSL1D1, RSRC1, RSRC2, RTF1, RTL6, RTN1, RTN4RL1, RUNDC1, RWDD2B, S1PR3, SACM1L, SALL2, SAP130, SAT1, SATB2, SCAF8, SCAPER, SCN8A, SCYL2, SEC11A, SEC14L1, SEC14L2,
SEC23IP, SEC24B, SEC62, SEH1L, SELENOF, SERINC1, SERTAD4, SESTD1, SETD7, SGSM1, SH3GL1, SH3GL3, SH3KBP1, SHOC2, SIAH1, SIPA1L1, SIPA1L2, SIX1, SKP1, SLC12A5, SLC29A1, SLC35A5, SLC38A1, SLC38A2, SLC4A4,
SLC4A7, SLC6A1, SLC6A6, SLF2, SLITRK2, SLMAP, SLTM, SMAD1, SMAD5, SMARCA1, SMARCA2, SMARCA5, SMCHD1, SMCR8, SMG8, SMG9, SMIM14, SMS, SMURF2, SNED1, SNW1, SNX17, SNX2, SNX25, SNX30,
SON, SORT1, SOX7, SP3, SPART, SPATA2, SPATA33, SPIN1, SPIRE1, SPOPL, SPPL3, SPTAN1, SPTBN1, SPTLC2, SQLE, SRGAP3, SRSF1, SRSF10, SRSF3, SRXN1, SS18, SSBP2, ST6GALNAC3, STARD7, STEEP1,
STX4, STXBP3, STXBP5L, STXBP6, STYX, SUCLA2, SUCO, SULF1, SV2B, SWAP70, SYNE2, SYNGR1, SYNJ1, SYT1, SYT16, SYT5, TAB2, TAB3, TAF11, TAF9B, TANC2, TAOK1, TARDBP, TAX1BP1, TBC1D30,
TBCK, TBL1XR1, TBX3, TCF4, TCF7L2, TCOF1, TCP1, TCP11L1, TEAD4, TENT4B, TENT5C, TFDP2, TFEB, THAP10, THBS1, TIAL1, TIAM2, TIMM50, TIMP2, TLK1, TLN1, TLN2, TM2D2, TM9SF2, TMEM132B,
TMEM135, TMEM150C, TMEM178B, TMEM237, TMEM33, TMEM9B, TMF1, TMTC2, TMTC3, TMX3, TNK2, TNKS2, TNS2, TNXB, TOLLIP, TOMM70, TOP2A, TOP2B, TPR, TPX2, TRA2B, TRANK1, TRIB1, TRIB2, TRIM2,
TRIM24, TRIM25, TRIM52, TRIM66, TRIP12, TRMT5, TRMT6, TRRAP, TSC22D2, TSFM, TSLIG3A, TTBK2, TTC27, TTLL7, TUBA1B, TXLNA, TXNL1, U2SURP, UBE2B, UBE2W, UBE2Z, UBE3C, UBQLN1, UBQLN2, UBQLN4,
UBR3, UBR5, UBR7, UBTF, UBXN4, UEVLD, UFSP2, UNC13B, UNC5D, UPF1, USO1, USP14, USP33, USP35, USP36, USP47, USP9Y, UVRAG, VAMP2, VAT1L, VCP, VCPIP1, VEZF1, VEZT, VIRMA,
VPS13C, VPS25, VPS35, VPS39, VSTM4, VTI1B, VWF, WAPL, WDFY3, WDR20, WDR26, WDR35, WDR47, WDR48, WDR7, WDR75, WDR77, WEE1, WFS1, WHRN, WNK1, WNK3, XPO1, XPO4, XPO6,
XPR1, YEATS2, YIF1A, YME1L1, YPEL1, YTHDF1, YWHAG, YY1, ZBTB1, ZBTB10, ZBTB16, ZBTB34, ZBTB37, ZBTB4, ZC3H14, ZC3H15, ZC3H7B, ZCCHC3, ZEB2, ZFHX4, ZFPM1, ZFR, ZFX, ZFYVE9, ZMYM2,
ZMYND11, ZNF326, ZNF335, ZNF365, ZNF462, ZNF507, ZNF592, ZNF598, ZNF628, ZNF644, ZNF652, ZNF654, ZNF687, ZNF777, ZRANB3, ZXDA, ZYX, ZZEF1

Targets supported by HITS-CLIP, PAR-CLIP (54):
- AFF1 (ALF transcription elongation factor 1)
- ANXA2 (annexin A2)
- ARID5B (AT-rich interaction domain 5B)
- ATF7IP (activating transcription factor 7 interacting protein)
- BNIP3L (BCL2 interacting protein 3 like)
- CAND1 (cullin associated and neddylation dissociated 1)
- CANX (calnexin)
- CDK6 (cyclin dependent kinase 6)
- CHD9 (chromodomain helicase DNA binding protein 9)
- CUL1 (cullin 1)
- DCP2 (decapping mRNA 2)
- DDX49 (DEAD-box helicase 49)
- DR1 (down-regulator of transcription 1)
- EBF1 (EBF transcription factor 1)
- EEF1A1 (eukaryotic translation elongation factor 1 alpha 1)
- EEF2 (eukaryotic translation elongation factor 2)
- EIF2AK3 (eukaryotic translation initiation factor 2 alpha kinase 3)
- ELF1 (E74 like ETS transcription factor 1)
- EP300 (EP300 lysine acetyltransferase)
- FEM1C (fem-1 homolog C)
- FOXP1 (forkhead box P1)
- GFM1 (G elongation factor mitochondrial 1)
- GPI (glucose-6-phosphate isomerase)
- GRPEL1 (GrpE like 1, mitochondrial)
- GRSF1 (G-rich RNA sequence binding factor 1)
- GTF2A1 (general transcription factor IIA subunit 1)
- HUWE1 (HECT, UBA and WWE domain containing E3 ubiquitin protein ligase 1)
- ILF3 (interleukin enhancer binding factor 3)
- JADE2 (jade family PHD finger 2)
- KMT2A (lysine methyltransferase 2A)
- LCOR (ligand dependent nuclear receptor corepressor)
- MAGI1 (membrane associated guanylate kinase, WW and PDZ domain containing 1)
- MSI2 (musashi RNA binding protein 2)
- NFRKB (nuclear factor related to kappaB binding protein)
- PIM2 (Pim-2 proto-oncogene, serine/threonine kinase)
- PLAG1 (PLAG1 zinc finger)
- PRRC2C (proline rich coiled-coil 2C)
- RFX7 (regulatory factor X7)
- RGS3 (regulator of G protein signaling 3)
- SF3B1 (splicing factor 3b subunit 1)
- SLIT1 (slit guidance ligand 1)
- SPEN (spen family transcriptional repressor)
- SRRM2 (serine/arginine repetitive matrix 2)
- SYNE1 (spectrin repeat containing nuclear envelope protein 1)
- TBC1D4 (TBC1 domain family member 4)
- TMPO (thymopoietin)
- TPP2 (tripeptidyl peptidase 2)
- UBR4 (ubiquitin protein ligase E3 component n-recognin 4)
- UGCG (UDP-glucose ceramide glucosyltransferase)
- USP34 (ubiquitin specific peptidase 34)
- USP8 (ubiquitin specific peptidase 8)
- WAC (WW domain containing adaptor with coiled-coil)
- ZNF292 (zinc finger protein 292)
- ZNF664 (zinc finger protein 664)

Targets supported by PAR-CLIP (180):
H3C11, GTF2H1, PIK3R6, H3C12, PURA, TAF6, RAB1A, DGCR2, CSNK2A3, INPP5B, BTF3, ZC3H12C, ENO1, ABI2, ARIH1, COL13A1, PANK2, ANXA11, POLR2C, KMT2E, OGDH, IL15RA, AEBP2, NDE1, HSPA8,
ATP5MJ, ADCY7, USP22, DENND2C, RAD51AP1, CCDC6, YTHDF3, RABL6, MZB1, CELF1, LYRM2, PEX2, TNRC6A, KPNA2, STOML2, HIST1H3B, HILPDA, UQCRC1, MYLIP, AP3M1, CD59, REL, ABCC5, IL40, KLHL9,
HSP90AB1, NR3C1, SMIM13, TWSG1, AASDH, NXPH4, CARNMT1, LRIF1, SPON2, CBX3, CYB5R4, CSNK1G1, ZNF451, SNRNP27, PPP1R12A, SCAMP1, MARF1, UBC, TMEM123, KLF17, PRKCZ, RAP1B, TRIM62, WDR5, TNNT3,
APPL1, ABHD16A, CNTN5, KIF3B, ZBTB20, SMAP1, FNDC3B, SNX12, NHSL1, STARD4, TDG, SLC7A1, TENM2, ZNF827, KDM5A, AZI2, SPRED1, PRKCI, MTF1, NECTIN3, ATXN2, PCGF3, EIF5B, HIPK2, EXOC2,
RNASET2, PLEKHA2, FHIP2A, NXF1, PSMB2, TERF2, APLP2, MIS18BP1, TIA1, SLC22A4, UHMK1, RORA, LMNB1, TNRC6B, CDC42SE2, NSD1, NR1D2, HCFC2, SMTN, PLEKHG2, TMEM50A, SCRN1, ABCF3, CLCN5, ZCCHC4,
SETD5, GEN1, EFCAB14, ARMC1, DOLPP1, CCNJ, RREB1, MX1, DDX39B, PAIP2, ARHGAP31, YKT6, ZNF207, BCLAF1, CKAP2, SPAG5, ST8SIA4, PDE12, TPCN2, EIF3I, CFAP65, SUMO1, SH3PXD2A, PARP1, FOXN2,
DNMBP, PRDM1, ACACB, RPGRIP1, HEG1, RPS21, DDX3X, FER1L5, H2AC13, RBM15B, DEK, ATF6, DDX47, MEF2C, RBM4, PDRG1, ARAP1, ATP5F1A, EPC1, MIER3, MDM2, UBB, DNAJA2, CCR7, PNPLA8,
HSP90B1, ZFP36, ZWILCH, TLR10, C18orf54

Targets supported by qCLASH (1):
EIF2S3
